# positive regulation of phosphatidylinositol 3-kinase activity (GO:0043552)

Organism: Rattus norvegicus
Source: miEAA, GO Annotations indirect mature

microRNAs (5):
rno-miR-124-3p, rno-miR-139-5p, rno-miR-29a-3p, rno-miR-30a-5p, rno-miR-34a-3p
